Pathway: uridine-5,-phosphate biosynthesis
Species: Mus musculus
Database: MouseCyc, ConsensusPathDB

Genes (3):
Cad, Cps1, Umps
